Organism: Mus musculus
Source: ChIP-Atlas target genes
Method: ChIP-seq peaks within 1 kb of the transcription start site, averaged over public experiments; at most 1,000 genes are listed

Genes ranked by mean peak score (526):
Ddx39b Elp1 Abitram Metap1 Trim26 Hdac5 Scn2a Serbp1 Chtop Ptdss1 Mterf3 Hes3 Asph Akirin2 Prdm12 Klf15 Tbc1d7 Zc2hc1b Zmym4 Kri1 Pi4k2a Frmd5 Mterf2 Xrcc1 Pinlyp
Pik3cb Pop7 Lrp10 Zfp991 Elmod2 Eif4ebp1 Hjurp A730008H23Rik Npas4 Ggn Nudt1 Jun Usp6nl Abhd11 Iqgap3 Wdr46 Pfdn6 Myo10 Sspn Rps19 Zfp3 Stt3a Fnbp4 Ifnab Wdr81
Tssk6 Ndufa13 Abhd4 Celsr3 Cyb5r4 Cd59b Trp63 Ipo5 Srsf10 Als2 Rmdn2 Swi5 Golga2 Timm50 Coq8a Sgpp1 H3c15 H3c14 H2ac19 H2ac18 Cdhr1 Surf2 Surf1 Taf15 Fcho2
Cacng2 Csrp2 Hmg20b Chrna5 Pkm Alkbh2 Slc1a5 Tmem33 Pknox1 Scrt1 Tnk2 Gadd45b Disp2 Bzw1 Rab4b Glra1 Sfxn4 Gprin1 Atl3 Vps45 Tjp3 Nup54 Rcc2 Dnaaf10 Pno1
Gtf3c6 Snap25 Optn Trmt1 Vgf Sema4b Ing4 Enthd1 Zfp688 Golga7b Cdh6 Meltf Gmppb Cpvl Ifna7 Nrxn1 Slc12a5 Xkr7 Il4ra Sfi1 Wipf2 Stox2 Scrn1 Dux Vwc2l
Rtbdn Naa50 Atp6v1a Mfsd1 Abhd17b 1110059E24Rik Gm3667 Dtnb Pyy Mapk8ip2 Gja10 Ifna12 H4c14 Cacng3 Snai1 Zfp408 Oasl1 Tex14 Lrrc8a Erbb3 Parp4 Homez Map3k7cl Mrps15 Focad
Clcn3 Smarce1 Dsp Sez6l2 Asphd1 Asmt Scgn Lin9 Slc39a3 Spc24 Ccdc92b Pkp4 Ap3b2 Sytl2 Resp18 Krt23 Pcsk2 Abhd1 Hspa8 Nae1 Ca7 Slx9 Ehd4 Pcdh17 Znhit3
Pgap1 Cdc42ep3 Tmem145 Ccdc28b Chgb Gm2237 Atf4 Stk35 Slc25a17 Rabl3 Nefm Gtf2e1 Ccnl1 Eapp Eif3h Cnpy2 Inpp5f Rpl9 Lias Fancc Sde2 Scg2 Psmg4 Gm51425 Rps5
Nfia Mysm1 Ushbp1 Ifna15 Babam1 Ubxn6 Lfng Polg Mims1 Gad2 Ciao2b Adat1 Ncapg Cnr1 Pomgnt1 Ifna5 Adh5 Vps26a Rel Rab2a Itprip Pkn3 Ifna9 Fam110b Iqsec3
Chst14 Akain1 Tmem181a Asphd2 Ifnz Ptprn Pclo Nrsn1 Marchf11 Lin28b Runx1 Slc17a6 Wdr55 Spock1 Svop Ifna6 Rdm1 Ogdhl Gm14092 Crebzf Spata31e2 Milr1 Marchf4 Septin7 Tph2
Kcnh4 Nat10 Oprm1 Celf6 Arpp21 Gria2 Dctpp1 Wipi2 Prepl Camkmt Pgam1 Tcea1 Ifna1 Gpr158 Rcc1l Stc1 Slc38a1 Cnga3 Cplx1 Mpc2 Kcnb1 Htr1a Dcaf6 Chrm4 Mcrs1
Sst Kcnc1 Chrnb2 Ndufb8 Utp18 Nherf1 Mbtd1 Tubb4b Tcp1 Poldip3 Mrpl18 Ddx3x Castor2 Atg7 Alk Npdc1 Scpppq1 Gskip Atg2b Kcnip1 Dner Tmem198 Clk3 Chpf Zfp318
Ncaph Grm2 Fut2b Psph Cct6a Fbll1 Cplx2 Tti2 Srrm1 Unc13a Gm1096 Ftsj1 Capn10 Usp33 Tars1 Atad1 Ube2ql1 Tmf1 Tmem179 Sf3b6 Scn3b Nhsl1 Rmp64 Ergic2 Bdnf
Syndig1l Lypd11 Mmut Cenpq Cdc25c Ubfd1 Ears2 Pnpla6 Cox7a1 Zcchc2 Rnd3 Vstm2l Polr2a Plekhf1 Pitx2 Clcn4 Xndc1 Ufl1 Rnf121 Ifna2 Haus1 Snph Epyc Adcyap1 Pycr2
Ifna14 Yif1a Mtf2 Cactin Dlgap3 Ctxn2 Zscan20 Psma1 Pgbd5 Trpc7 Trp53rkb Tmem41b Ptp4a1 Ercc2 Ube2n Prkab1 Knl1 Dlgap1 Sp8 Borcs6 Smad4 Nme1 Zfp367 Tob2 Tmem86a
Rprd2 Paip2b Itga4 Cystm1 Ccsap Lgals8 Ccz1 Acat1 Pnpla8 Pdk4 Ddx56 Atf3 Pals1 Lrrc24 Gnpat Fsaf1 Rps27a Lsm11 Kbtbd7 Clhc1 Serpinb10 Mrpl30 Mitd1 Clvs1 Srek1ip1
Erdr1x Cwc27 Tssc4 Nectin2 Mdp1 Acsl6 0610030E20Rik Rpl27a Sae1 Gstt2 Csnk1g2 Atf6 Actl6b Rps7 Tuba1b Pcid2 Cul4a Kcns2 H4f16 Six2 Nudt18 Gsx1 Adamts5 Tsr3 Gnptg
Epha1 Sinhcaf Rgmb Cadps Tbx15 Hspb2 Gucy2d Cryab Syvn1 Pygb Nppb Lama2 Crh Alyref2 Grin1 Grcc10 Cgrrf1 Zkscan6 Stk40 Zfp382 Mob3a Izumo4 Sall4 Nabp1 Kdm3a
Atp5po Sgtb Nln Cnot10 Atp11b Mtcl2 Fam149b Ecd Fbxl20 Acp1 Tmtc2 Tln1 Rad21 Or5h24-ps1 Mrps31 Creb3 Mcpt8 Bsdc1 Rgs16 H4c1 H3c1 Cdca7 Armc5 Zfp696 Xrn1
Setd5 Zfp687 Coq10b Rnmt Rangap1 Scamp5 Oaz1 Dynll2 Dhx15 Arhgef25 Upf3b Ube2s Iigp1 Suclg1 Sacm1l Tlcd3b Hnrnpa1 Gtf2f2 Esrp2 Cbx5 Zfp438 Cyp20a1 Lgr4 Kdm2b Zfp960
Timm10 H4c8 Ubd Prmt5 Acot2 Lsm4 Cdkl2 4933405O20Rik Zfp568 Bcl7a Rangrf Atosa Elf2 Gadd45a Dmac2 Amn1 Dynlt1b Cfap418 Them5 4930544D05Rik Myod1 Ly6k Tbx2 Dmrt2 Msx2
Lbx2

Factor: Pax3 (paired box 3)
